# physical disorder

Organism: Homo sapiens
Source: Harmonizome dataset GWASdb SNP-Disease Associations
Set type: disease
Association: gene-disease associations by manual GWAS curation
Measurement: genetic association by data aggregation from genome-wide association and other genetic association studies

A disease that has_material_basis_in a genetic abnormality, error with embryonic development, infection or compromised intrauterine environment. (Human Disease Ontology, DOID_0080015)

Genes (277):
ABCA4, IRF6, DGKK, UTP25, SHTN1, JAM3, SYT14, PAX7, TRAF3IP3, NTN1, THADA, FILIP1L, ADTRP, COL8A1, ZIC2, ARHGAP8, SEMA4D, NKAIN3, FHIT, PARD6B, TP63, RHPN2, MACROD2, NRG1, ARHGAP29,
SH3BP4, TXNDC16, EPHA3, CSMD1, TTC27, BEST3, LINC00486, FMN1, PCDH7, PAK1, ACOT12, LTBP1, DOCK2, RASGRF2, MTUS1, ARHGAP27P1, KCNK10, PLEKHM1P1, TTR, CADM1, BMP6, CCDC38, SYT17, CYRIA, KLHL1,
NTRK2, ATXN3, PAX5, NCKAP5, MAST4, CHD1L, GRM7, FGFR2, FRMD3, C3orf52, FER1L5, CACNA2D4, CYLD, PRSS23, OR5AR1, PRRT3, SMCO4, PPP2R5C, PRTG, PBX1, NELL1, NCOR2, CACNA1D, SLC8A1, TRAPPC11,
ZFHX3, RGS6, OR8U3, TRIO, GABBR2, ALG14, PTPRD, KLHL26, NINJ2, LVRN, CD247, ANKRD18CP, USP31, LAMA1, A1CF, NTNG1, FAM227B, SEC16A, POU5F1, RBM20, TCP11L2, GPR137C, FGFBP1, ZNF608, FHOD3,
SOX5, TKT, RYR2, CTNND2, NFRKB, LINC00536, PPP4R4, PALLD, NAALADL2, KALRN, CNTN6, ENO4, OR9G1, HCG9, PRICKLE1, DOCK8, SCG5, NCOA2, CLYBL, SKINT1L, PMM2, TAP2, DLG2, KIF6, PID1,
PTGER3, ITGAV, SUGP2, SMARCA2, PTPRM, DLC1, GIPC3, ST6GALNAC3, CYP4Z1, GPR39, DLG1, BRINP3, MSX2, KREMEN1, PDE10A, SCN10A, SECISBP2L, LIMCH1, MVB12B, SHROOM3, SAP30BP, ZNF385B, MIR31HG, PHLDB2, KCNE1,
RBFOX3, SLC6A3, WDR46, NFIB, PDE8B, IGSF11, CCNY, PDE1C, OR8K1, EML6, ASIC2, CDH12, PHF1, MROH2A, TANC2, SHC4, ABI3BP, SGSM2, PTPRT, ZNF618, FBXL17, CDYL, LOC100132891, EXPH5, SLIT3,
FAXC, LARP1, FLT4, UBQLN1, INPP5E, FRMD4B, ASTN2, APBA1, TTL, GLP1R, FAM187B, PON2, NLGN1, AASS, KCNMA1, ENDOD1, SPOCD1, MAP2K5, DNAH11, HFE, KCNIP1, PRR16, ZNF839, TMEFF2, CNGB3,
SPOCK1, ECSIT, ZMYND8, HABP2, DOK5, NR5A2, USP45, ZFP57, THEM5, LOC643542, DSCAML1, RBFOX1, PTGFR, AXIN1, FUT2, PRKCB, ARHGEF18, HS6ST3, MINK1, GRHL3, PACRG, TGM6, DOCK4, SLC2A5, PLPP4,
HS6ST1, HSD11B1, FAT1, APPL1, OSBPL3, C1S, ANXA10, FMN2, LOC284395, LINGO2, PLEKHH2, KCNH7, PHACTR2, ASCC3, FRMD1, ITPKB, PLXDC2, KCNQ1, LRRIQ3, LOC284294, CHRM5, ABCB5, CIDEA, SYNGR1, PARD3,
DYSF, ZNF831, LOC285768, PDZD2, CDC50CP, C1orf198, WWOX, NCAM1, FMO5, MMP16, HIVEP3, SH3GL3, LILRB2, PKIB, MYO3B, FAM124A, ARHGEF26-AS1, LOC100505940, PRKG1, UNQ6494, LINC02898, EPB41L4A, SMAP2, DAAM2, DGKG,
TMCO4, SLC25A21

Link: http://jjwanglab.org/gwasdb/gwasdb2/gwasdb2/go_trait/DOID:0080015
